Organism: Homo sapiens
Source: Enrichr library Cancer Cell Line Encyclopedia
Set type: genes highly expressed in a cancer cell line relative to other lines
Resource: https://portals.broadinstitute.org/ccle/home

Genes (126):
- SLC45A1 (solute carrier family 45 member 1)
- ART5 (ADP-ribosyltransferase 5)
- PRND (prion like protein doppel)
- SLC6A15 (solute carrier family 6 member 15)
- NOX3 (NADPH oxidase 3)
- LOC100131366
- FNDC9 (fibronectin type III domain containing 9)
- CHRNA9 (cholinergic receptor nicotinic alpha 9 subunit)
- CLCF1 (cardiotrophin like cytokine factor 1)
- PTPA (protein phosphatase 2 phosphatase activator)
- FBXO11 (F-box protein 11)
- TAF1L (TATA-box binding protein associated factor 1 like)
- CALB1 (calbindin 1)
- PCA3 (prostate cancer associated 3)
- PKD1L1-AS1 (PKD1L1 antisense RNA 1)
- LRAT (lecithin retinol acyltransferase)
- TMC7 (transmembrane channel like 7)
- SPAM1 (sperm adhesion molecule 1)
- COLEC10 (collectin subfamily member 10)
- SLC27A1 (solute carrier family 27 member 1)
- IGF2BP2-AS1 (IGF2BP2 antisense RNA 1)
- LOC100505716
- CRISP1 (cysteine rich secretory protein 1)
- GABRR2 (gamma-aminobutyric acid type A receptor subunit rho2)
- NOXRED1 (NADP dependent oxidoreductase domain containing 1)
- FAM222B (family with sequence similarity 222 member B)
- NUP210P1 (nucleoporin 210 pseudogene 1)
- LOC100505484
- TRPM8 (transient receptor potential cation channel subfamily M member 8)
- SCGB3A2 (secretoglobin family 3A member 2)
- GLRA1 (glycine receptor alpha 1)
- MMD2 (monocyte to macrophage differentiation associated 2)
- SUPT7L (SPT7 like, STAGA complex subunit gamma)
- LOC100507506
- LOC283914
- XK (X-linked Kx blood group antigen, Kell and VPS13A binding protein)
- OR5I1 (olfactory receptor family 5 subfamily I member 1)
- LOC100507652
- OR52A1 (olfactory receptor family 52 subfamily A member 1)
- OR1A1 (olfactory receptor family 1 subfamily A member 1)
- LINC03122 (long independently transcribed non-coding RNA 3122)
- ADRA1A (adrenoceptor alpha 1A)
- FRMD8 (FERM domain containing 8)
- C1RL (complement C1r subcomponent like)
- CARD18 (caspase recruitment domain family member 18)
- MMP20 (matrix metallopeptidase 20)
- TRABD2A (TraB domain containing 2A)
- OR2W1 (olfactory receptor family 2 subfamily W member 1)
- PRSS33 (serine protease 33)
- EGR4 (early growth response 4)
- C11orf42 (chromosome 11 open reading frame 42)
- ITGA10 (integrin subunit alpha 10)
- TMEM132E (transmembrane protein 132E)
- GNAO1-AS1 (GNAO1 antisense RNA 1)
- BABAM2 (BRISC and BRCA1 A complex member 2)
- SOCS6 (suppressor of cytokine signaling 6)
- KRR1 (KRR1 small subunit processome component)
- SACK1B (scaffolding CK1 anchoring protein B)
- RBM34 (RNA binding motif protein 34)
- RTTN (rotatin)
- LOC100506071
- RASSF8 (Ras association domain family member 8)
- OR8D2 (olfactory receptor family 8 subfamily D member 2)
- SERPINA3 (serpin family A member 3)
- CELA3B (chymotrypsin like elastase 3B)
- DAW1 (dynein assembly factor with WD repeats 1)
- LOC100302650
- FNDC8 (fibronectin type III domain containing 8)
- PRKCG (protein kinase C gamma)
- PPBPP2 (pro-platelet basic protein pseudogene 2)
- LOC100506190
- TUBD1 (tubulin delta 1)
- SEC14L4 (SEC14 like lipid binding 4)
- ACOD1 (aconitate decarboxylase 1)
- TSNARE1 (t-SNARE domain containing 1)
- LOC100127888
- KCNJ5 (potassium inwardly rectifying channel subfamily J member 5)
- GRIN2B (glutamate ionotropic receptor NMDA type subunit 2B)
- RASSF9 (Ras association domain family member 9)
- SEMA3D (semaphorin 3D)
- FOXN2 (forkhead box N2)
- HCRTR2 (hypocretin receptor 2)
- LINC01312 (long independently transcribed non-coding RNA 1312)
- LOC641364
- LOC100505619
- C4orf17 (chromosome 4 open reading frame 17)
- NEMP2 (nuclear envelope integral membrane protein 2)
- MAS1 (MAS1 proto-oncogene, G protein-coupled receptor)
- ADGRL3 (adhesion G protein-coupled receptor L3)
- RPS6KB1 (ribosomal protein S6 kinase B1)
- FBXL19-AS1 (FBXL19 antisense RNA 1)
- NPAS2 (neuronal PAS domain protein 2)
- CFAP65 (cilia and flagella associated protein 65)
- LOC100507058
- NTS (neurotensin)
- MMP27 (matrix metallopeptidase 27)
- DNAJB12 (DnaJ heat shock protein family (Hsp40) member B12)
- MYH15 (myosin heavy chain 15)
- LOC100506419
- CADM2 (cell adhesion molecule 2)
- CETN1 (centrin 1)
- FAM9C (family with sequence similarity 9 member C)
- ZC3H13 (zinc finger CCCH-type containing 13)
- SERPINA12 (serpin family A member 12)
- ADAM30 (ADAM metallopeptidase domain 30)
- SERPINB8 (serpin family B member 8)
- GML (glycosylphosphatidylinositol anchored molecule like)
- LOC729178
- TRAV40 (T cell receptor alpha variable 40)
- LINC00327 (long independently transcribed non-coding RNA 327)
- SYCN (syncollin)
- LOC100507007
- SLITRK5 (SLIT and NTRK like family member 5)
- SPINK5 (serine peptidase inhibitor Kazal type 5)
- LOC100132618
- TLR8-AS1 (TLR8 antisense RNA 1)
- LOC285423
- SLC4A1AP (solute carrier family 4 member 1 adaptor protein)
- LOC100505960
- RAB9A (RAB9A, member RAS oncogene family)
- OSM (oncostatin M)
- DLGAP1 (DLG associated protein 1)
- B4GALNT4 (beta-1,4-N-acetyl-galactosaminyltransferase 4)
- HORMAD2 (HORMA domain containing 2)
- PPBP (pro-platelet basic protein)
- LMNTD1 (lamin tail domain containing 1)

Gene list: HMC18 BREAST
